Organism: Mus musculus
Source: miEAA, GO Annotations indirect mature

microRNAs (59):
- mmu-miR-1195
- mmu-miR-1197-3p
- mmu-miR-1199-5p
- mmu-miR-124-3p
- mmu-miR-125a-3p
- mmu-miR-135a-2-3p
- mmu-miR-136-5p
- mmu-miR-139-5p
- mmu-miR-17-5p
- mmu-miR-1894-5p
- mmu-miR-1896
- mmu-miR-19b-3p
- mmu-miR-201-5p
- mmu-miR-203-3p
- mmu-miR-223-3p
- mmu-miR-24-3p
- mmu-miR-297a-5p
- mmu-miR-298-5p
- mmu-miR-29a-3p
- mmu-miR-301b-3p
- mmu-miR-3072-3p
- mmu-miR-3082-5p
- mmu-miR-3089-5p
- mmu-miR-30e-5p
- mmu-miR-324-3p
- mmu-miR-329-3p
- mmu-miR-33-5p
- mmu-miR-335-3p
- mmu-miR-340-5p
- mmu-miR-342-3p
- mmu-miR-346-5p
- mmu-miR-362-3p
- mmu-miR-363-5p
- mmu-miR-377-3p
- mmu-miR-3968
- mmu-miR-451a
- mmu-miR-466f-3p
- mmu-miR-466i-3p
- mmu-miR-466m-3p
- mmu-miR-466o-3p
- mmu-miR-501-5p
- mmu-miR-5135
- mmu-miR-546
- mmu-miR-665-3p
- mmu-miR-667-3p
- mmu-miR-669a-3-3p
- mmu-miR-669a-3p
- mmu-miR-669o-3p
- mmu-miR-692
- mmu-miR-693-3p
- mmu-miR-706
- mmu-miR-709
- mmu-miR-758-3p
- mmu-miR-759
- mmu-miR-7a-5p
- mmu-miR-7b-5p
- mmu-miR-804
- mmu-miR-876-5p
- mmu-miR-9-5p

microRNA set: lipid storage (GO:0019915)
